Gene set: PMC8519939-41525 2021 248 MOESM5 ESM.xlsx-RELA DN V1 UP-Ensemble Gene ID
Species: Homo sapiens
Database: Enrichr library Rummagene signatures
Study: PMC8519939
Set type: gene sets mined from supplementary tables of open-access papers
Resource: https://rummagene.com/

Labelled up (153):
ADAMTS13, AGPAT4, AP4E1, APBA2, APOB, ATF3, ATP2A1, ATP5F1C, ATP8A2, BCO1, BIN1, BPNT1, CCL2, CD38, CDHR5, CDK5R2, CDKN2A, CDKN2B, CHST1, CLDN15, CLK1, CRB1, CRYGA, CST5, CTF1,
CYP26B1, DAPP1, DEFB1, DEPP1, DGKI, DLGAP1, DNMT3L, DUSP8, DYSF, EFNA1, EGR1, EGR3, ESM1, ETFDH, F3, F9, FGF17, FGF2, FHL5, FLRT1, FOS, FOSB, FOSL1, FXYD7, FZD9,
GAD1, GADD45B, GAS7, GHRH, GJB1, GLS2, GLYAT, GNRH1, GPR183, GPR85, GPT, GRAP, GRAPL, HOOK1, HTR1F, IL1B, INTS6, JUN, JUNB, KCNA1, KCNC4, KCNJ16, KCNQ4, KDM5D, KLF10,
KLF6, KMO, KMT2D, LAMC2, LGMN, LHCGR, LMO7, MAGEB1, MAGEB2, MAGEB4, MAK, MC3R, MEP1B, MS4A3, MTMR11, MYBPC3, NFIC, NLK, NOL4, NOVA1, NTS, P2RY10, PAFAH1B2, PDE5A, PDK1,
PEX6, PGGT1B, PIP, PNLIPRP1, PODXL2, PPAN, PPAN-P2RY11, PPP1R15A, PRDM11, PRKG1, PTGS2, RIPK1, RNF25, RNF39, SAMSN1, SCG5, SIRPB1, SIRPG, SIRT4, SLC27A6, SLC6A14, SLC7A1, SNAI1, SNAPC1, SRCAP,
TANK, TEX14, THBD, TLX1, TNC, TNFRSF9, TPMT, TREX1, TRIM38, ULBP1, ULBP2, ULBP3, USP9Y, VDR, VEGFA, VEGFB, WASL, WRNIP1, XCL1, XCL2, ZFP36, ZFP36L1, ZFP37, ZNF286A, ZNF286B,
ZNF324, ZNF324B, ZNHIT2
